Organism: Homo sapiens
Source: Harmonizome dataset COSMIC Cell Line Gene CNV Profiles
Set type: cell line
Association: gene-cell line associations by copy number variation of gene across cell lines
Measurement: copy number variation by microarray

Low copy number (6):
- LINC00290 (long independently transcribed non-coding RNA 290)
- GOLGA8DP (golgin A8 family member D, pseudogene)
- GOLGA6L1 (golgin A6 family like 1)
- FAM30A (family with sequence similarity 30 member A)
- MIR4509-1 (microRNA 4509-1)
- ADAM6 (ADAM metallopeptidase domain 6 (pseudogene))

Gene set: RF-48
cell line derived from stomach (Catalogue of Somatic Mutations In Cancer)
